Gene set: Retinoic Acid Syndrome
Species: Homo sapiens
Database: Harmonizome dataset DisGeNET Gene-Disease Associations
Link: https://www.disgenet.org/browser/0/1/0/C0860564
Set type: disease
Association: gene-disease associations curated from genetic association studies
Measurement: genetic association by data aggregation from genome-wide association and other genetic association studies

Genes (28):
- AHR (aryl hydrocarbon receptor)
- ANPEP (alanyl aminopeptidase, membrane)
- ATN1 (atrophin 1)
- BCR (BCR activator of RhoGEF and GTPase)
- CCL5 (C-C motif chemokine ligand 5)
- CD34 (CD34 molecule)
- CDKN2B (cyclin dependent kinase inhibitor 2B)
- CSF3 (colony stimulating factor 3)
- CXCL2 (C-X-C motif chemokine ligand 2)
- CXCL8 (C-X-C motif chemokine ligand 8)
- CXCR4 (C-X-C motif chemokine receptor 4)
- CYP1A2 (cytochrome P450 family 1 subfamily A member 2)
- DDIT3 (DNA damage inducible transcript 3)
- HMGB1 (high mobility group box 1)
- ICAM1 (intercellular adhesion molecule 1)
- IDH1 (isocitrate dehydrogenase (NADP(+)) 1)
- IDH2 (isocitrate dehydrogenase (NADP(+)) 2)
- IL1B (interleukin 1 beta)
- IL6 (interleukin 6)
- MAP2K1 (mitogen-activated protein kinase kinase 1)
- MAP2K7 (mitogen-activated protein kinase kinase 7)
- MMP2 (matrix metallopeptidase 2)
- NCF1 (neutrophil cytosolic factor 1)
- PDGFRB (platelet derived growth factor receptor beta)
- PECAM1 (platelet and endothelial cell adhesion molecule 1)
- TGM2 (transglutaminase 2)
- THBD (thrombomodulin)
- WDR26 (WD repeat domain 26)
